Organism: Homo sapiens
Source: Enrichr library Rummagene signatures
Set type: gene sets mined from supplementary tables of open-access papers
Resource: https://rummagene.com/

Labelled down (151):
DAP3 KGD4 MRPL1 MRPL10 MRPL11 MRPL12 MRPL13 MRPL14 MRPL15 MRPL16 MRPL17 MRPL18 MRPL19 MRPL2 MRPL20 MRPL21 MRPL22 MRPL23 MRPL24 MRPL27 MRPL28 MRPL3 MRPL30 MRPL32 MRPL33
MRPL34 MRPL35 MRPL36 MRPL37 MRPL4 MRPL41 MRPL42 MRPL43 MRPL46 MRPL47 MRPL49 MRPL51 MRPL52 MRPL54 MRPL55 MRPL57 MRPL9 MRPS11 MRPS12 MRPS14 MRPS15 MRPS16 MRPS17 MRPS18A MRPS18B
MRPS18C MRPS2 MRPS21 MRPS22 MRPS23 MRPS24 MRPS25 MRPS30 MRPS31 MRPS33 MRPS34 MRPS35 MRPS5 MRPS6 MRPS7 MRPS9 NDUFA7 RPL10A RPL11 RPL12 RPL13 RPL13A RPL14 RPL15 RPL17
RPL18 RPL18A RPL19 RPL21 RPL22 RPL22L1 RPL23 RPL23A RPL24 RPL26 RPL26L1 RPL27 RPL27A RPL28 RPL29 RPL3 RPL30 RPL31 RPL32 RPL34 RPL35A RPL36 RPL36A RPL36AL RPL37
RPL37A RPL37AP8 RPL38 RPL39 RPL4 RPL5 RPL7 RPL7A RPL7L1 RPL8 RPL9 RPLP0 RPLP0P6 RPLP1 RPLP2 RPS10 RPS11 RPS12 RPS13 RPS14 RPS15 RPS15A RPS16 RPS17 RPS18
RPS19 RPS2 RPS20 RPS21 RPS23 RPS24 RPS26 RPS26P11 RPS27 RPS27A RPS27L RPS28 RPS29 RPS3 RPS3A RPS4X RPS5 RPS6 RPS7 RPS8 RPS9 RPSA RPSA2 RSL24D1 SRBD1
UBA52

Set: PMC8477010-Table 7.XLSX-C5 MF - Down-Unnamed 6
Study: PMC8477010
